Organism: Homo sapiens
Source: Harmonizome dataset GO Cellular Component Annotations 2015
Set type: cellular component

Genes (7):
- OR2A4 (olfactory receptor family 2 subfamily A member 4)
- RCC2 (regulator of chromosome condensation 2)
- CENPE (centromere protein E)
- EML1 (EMAP like 1)
- CTTN (cortactin)
- MAP9 (microtubule associated protein 9)
- MAP10 (microtubule associated protein 10)

Gene list: mitotic spindle midzone
The area in the center of the anaphase spindle consisting of microtubules, microtubule bundling factors and kinesin motors where the spindle microtubules from opposite poles overlap in an antiparallel manner. (Gene Ontology, GO_1990023)
Link: http://amigo.geneontology.org/amigo/term/GO:1990023
